GO term: nitric-oxide synthase binding
Species: Canis lupus familiaris
Database: Gene Ontology annotations
Description: Binding to nitric-oxide synthase.
Identifier: GO:0050998
Synonyms: NOS binding
Parent terms: is a enzyme binding
Aspect: molecular function
Evidence codes: IBA biological aspect of ancestor; IEA electronic annotation

Genes annotated directly (1):
- NOS1AP (nitric oxide synthase 1 adaptor protein): enables, IBA; IEA

Genes annotated directly: enables, IEA (5):
- ATP2B4 (ATPase plasma membrane Ca2+ transporting 4)
- CAV1 (caveolin 1)
- SCN5A (sodium voltage-gated channel alpha subunit 5)
- SLC6A4 (solute carrier family 6 member 4)
- SNTA1 (syntrophin alpha 1)
